# Autosomal recessive severe congenital neutropenia due to CXCR2 deficiency

Organism: Homo sapiens
Source: Orphanet rare diseases and associated genes

A rare, genetic, primary immunodeficiency disorder characterized by recurrent bacterial infections (including septic thrombophlebitis and subacute bacterial endocarditis) and neutropenia without lymphopenia or warts, resulting from recessively inherited mutations in CXCR2.

Associated genes (1):
- CXCR2 (C-X-C motif chemokine receptor 2): disease-causing germline mutation(s), PMID:24777453

Identifier: ORPHA:420699
Parent terms: is a Autosomal recessive severe congenital neutropenia
